Organism: Mus musculus
Source: MSigDB 2026.2.Mm, GO biological process

Members (24):
Atg2a Atg7 Atm Becn1 Chek2 Elapor1 Lrsam1 Moap1 Pip4k2a Pip4k2b Pip4k2c Rab3gap1 Rab3gap2 Ralb Sh3glb1 Snx18 Snx30 Snx4 Snx7 Trim32 Ulk1 Usp33 Wdr45 Wipi1

Set: GOBP_POSITIVE_REGULATION_OF_AUTOPHAGOSOME_ASSEMBLY
positive regulation of autophagosome assembly
Exact source: GO:2000786
